Aldosterone synthesis and secretion
Homo sapiens, miEAA, KEGG mature

microRNAs (1170):
hsa-let-7a-2-3p, hsa-let-7a-3p, hsa-let-7a-5p, hsa-let-7b-3p, hsa-let-7b-5p, hsa-let-7c-3p, hsa-let-7d-3p, hsa-let-7d-5p, hsa-let-7f-1-3p, hsa-let-7f-2-3p, hsa-let-7f-5p, hsa-let-7g-3p, hsa-miR-1-3p, hsa-miR-100-5p, hsa-miR-103a-2-5p, hsa-miR-103a-3p, hsa-miR-105-5p, hsa-miR-106a-3p, hsa-miR-106a-5p, hsa-miR-106b-5p, hsa-miR-107, hsa-miR-10a-5p, hsa-miR-10b-5p, hsa-miR-1179, hsa-miR-1183,
hsa-miR-1185-1-3p, hsa-miR-1185-2-3p, hsa-miR-1193, hsa-miR-1197, hsa-miR-1207-5p, hsa-miR-1208, hsa-miR-122-5p, hsa-miR-1224-3p, hsa-miR-1224-5p, hsa-miR-1225-3p, hsa-miR-1226-3p, hsa-miR-1226-5p, hsa-miR-1227-3p, hsa-miR-1228-3p, hsa-miR-1228-5p, hsa-miR-1229-5p, hsa-miR-122b-3p, hsa-miR-1233-5p, hsa-miR-1234-3p, hsa-miR-1236-3p, hsa-miR-1237-5p, hsa-miR-1238-3p, hsa-miR-124-3p, hsa-miR-124-5p, hsa-miR-1245b-3p,
hsa-miR-1245b-5p, hsa-miR-1246, hsa-miR-1247-3p, hsa-miR-1248, hsa-miR-1249-5p, hsa-miR-1250-3p, hsa-miR-1250-5p, hsa-miR-1251-3p, hsa-miR-1252-3p, hsa-miR-1253, hsa-miR-1255a, hsa-miR-1255b-5p, hsa-miR-125a-3p, hsa-miR-125a-5p, hsa-miR-1260a, hsa-miR-1260b, hsa-miR-1261, hsa-miR-1262, hsa-miR-1266-5p, hsa-miR-1268a, hsa-miR-1268b, hsa-miR-127-3p, hsa-miR-1271-3p, hsa-miR-1272, hsa-miR-1273h-5p,
hsa-miR-1275, hsa-miR-1276, hsa-miR-1277-5p, hsa-miR-1279, hsa-miR-128-3p, hsa-miR-1281, hsa-miR-1283, hsa-miR-1284, hsa-miR-129-5p, hsa-miR-1290, hsa-miR-1292-3p, hsa-miR-1296-5p, hsa-miR-1297, hsa-miR-1299, hsa-miR-1301-3p, hsa-miR-1304-3p, hsa-miR-1304-5p, hsa-miR-1305, hsa-miR-1307-3p, hsa-miR-130a-3p, hsa-miR-130a-5p, hsa-miR-130b-3p, hsa-miR-130b-5p, hsa-miR-132-3p, hsa-miR-1322,
hsa-miR-1324, hsa-miR-133a-3p, hsa-miR-133b, hsa-miR-134-3p, hsa-miR-1343-3p, hsa-miR-1343-5p, hsa-miR-136-5p, hsa-miR-140-5p, hsa-miR-142-3p, hsa-miR-142-5p, hsa-miR-143-3p, hsa-miR-143-5p, hsa-miR-145-5p, hsa-miR-1468-3p, hsa-miR-146a-3p, hsa-miR-146a-5p, hsa-miR-147a, hsa-miR-148a-3p, hsa-miR-148b-3p, hsa-miR-149-3p, hsa-miR-149-5p, hsa-miR-150-5p, hsa-miR-152-3p, hsa-miR-153-3p, hsa-miR-1537-5p,
hsa-miR-155-3p, hsa-miR-155-5p, hsa-miR-15a-5p, hsa-miR-15b-5p, hsa-miR-16-5p, hsa-miR-17-3p, hsa-miR-17-5p, hsa-miR-181a-2-3p, hsa-miR-181a-5p, hsa-miR-181b-5p, hsa-miR-181c-5p, hsa-miR-181d-5p, hsa-miR-182-5p, hsa-miR-1827, hsa-miR-184, hsa-miR-185-3p, hsa-miR-185-5p, hsa-miR-186-3p, hsa-miR-186-5p, hsa-miR-187-3p, hsa-miR-187-5p, hsa-miR-188-3p, hsa-miR-18a-3p, hsa-miR-18a-5p, hsa-miR-18b-5p,
hsa-miR-1909-3p, hsa-miR-190a-3p, hsa-miR-190a-5p, hsa-miR-190b-5p, hsa-miR-1910-3p, hsa-miR-1911-3p, hsa-miR-1911-5p, hsa-miR-1913, hsa-miR-1914-3p, hsa-miR-1915-5p, hsa-miR-192-5p, hsa-miR-193b-3p, hsa-miR-195-5p, hsa-miR-196a-3p, hsa-miR-196a-5p, hsa-miR-196b-5p, hsa-miR-197-3p, hsa-miR-197-5p, hsa-miR-1972, hsa-miR-1976, hsa-miR-199a-3p, hsa-miR-199a-5p, hsa-miR-199b-3p, hsa-miR-19a-3p, hsa-miR-19a-5p,
hsa-miR-19b-1-5p, hsa-miR-19b-2-5p, hsa-miR-19b-3p, hsa-miR-200a-5p, hsa-miR-200b-3p, hsa-miR-200b-5p, hsa-miR-203a-3p, hsa-miR-203a-5p, hsa-miR-203b-3p, hsa-miR-204-3p, hsa-miR-204-5p, hsa-miR-205-3p, hsa-miR-205-5p, hsa-miR-206, hsa-miR-208a-3p, hsa-miR-208b-3p, hsa-miR-20a-5p, hsa-miR-20b-5p, hsa-miR-21-3p, hsa-miR-21-5p, hsa-miR-211-3p, hsa-miR-211-5p, hsa-miR-2110, hsa-miR-2116-3p, hsa-miR-212-3p,
hsa-miR-212-5p, hsa-miR-214-3p, hsa-miR-214-5p, hsa-miR-215-3p, hsa-miR-215-5p, hsa-miR-216a-3p, hsa-miR-217-5p, hsa-miR-218-5p, hsa-miR-219a-5p, hsa-miR-219b-5p, hsa-miR-22-3p, hsa-miR-223-3p, hsa-miR-223-5p, hsa-miR-224-5p, hsa-miR-2276-3p, hsa-miR-2276-5p, hsa-miR-2277-3p, hsa-miR-2355-3p, hsa-miR-2392, hsa-miR-23a-3p, hsa-miR-23a-5p, hsa-miR-23b-3p, hsa-miR-23c, hsa-miR-24-3p, hsa-miR-2467-3p,
hsa-miR-25-3p, hsa-miR-2682-5p, hsa-miR-26a-5p, hsa-miR-26b-3p, hsa-miR-26b-5p, hsa-miR-27a-3p, hsa-miR-27b-3p, hsa-miR-2861, hsa-miR-297, hsa-miR-299-5p, hsa-miR-29a-3p, hsa-miR-29b-2-5p, hsa-miR-29b-3p, hsa-miR-29c-3p, hsa-miR-300, hsa-miR-301a-3p, hsa-miR-301b-3p, hsa-miR-302a-3p, hsa-miR-302b-3p, hsa-miR-302c-3p, hsa-miR-302c-5p, hsa-miR-302d-3p, hsa-miR-302e, hsa-miR-302f, hsa-miR-30a-3p,
hsa-miR-30a-5p, hsa-miR-30b-3p, hsa-miR-30b-5p, hsa-miR-30c-1-3p, hsa-miR-30c-2-3p, hsa-miR-30c-5p, hsa-miR-30d-3p, hsa-miR-30d-5p, hsa-miR-30e-3p, hsa-miR-30e-5p, hsa-miR-31-5p, hsa-miR-3116, hsa-miR-3120-3p, hsa-miR-3120-5p, hsa-miR-3121-3p, hsa-miR-3121-5p, hsa-miR-3122, hsa-miR-3123, hsa-miR-3124-3p, hsa-miR-3127-5p, hsa-miR-3128, hsa-miR-3129-5p, hsa-miR-3130-3p, hsa-miR-3132, hsa-miR-3133,
hsa-miR-3135b, hsa-miR-3136-5p, hsa-miR-3142, hsa-miR-3145-5p, hsa-miR-3147, hsa-miR-3148, hsa-miR-3149, hsa-miR-3150a-3p, hsa-miR-3155a, hsa-miR-3155b, hsa-miR-3156-3p, hsa-miR-3157-3p, hsa-miR-3160-5p, hsa-miR-3162-3p, hsa-miR-3163, hsa-miR-3167, hsa-miR-3171, hsa-miR-3175, hsa-miR-3177-3p, hsa-miR-3180, hsa-miR-3180-3p, hsa-miR-3180-5p, hsa-miR-3183, hsa-miR-3184-5p, hsa-miR-3185,
hsa-miR-3187-3p, hsa-miR-3189-3p, hsa-miR-3190-3p, hsa-miR-3190-5p, hsa-miR-3196, hsa-miR-3199, hsa-miR-32-5p, hsa-miR-3201, hsa-miR-320a-3p, hsa-miR-320b, hsa-miR-323a-3p, hsa-miR-323a-5p, hsa-miR-323b-3p, hsa-miR-324-3p, hsa-miR-324-5p, hsa-miR-328-5p, hsa-miR-329-3p, hsa-miR-329-5p, hsa-miR-331-3p, hsa-miR-335-5p, hsa-miR-338-3p, hsa-miR-339-5p, hsa-miR-33a-5p, hsa-miR-33b-5p, hsa-miR-340-5p,
hsa-miR-342-3p, hsa-miR-342-5p, hsa-miR-34a-3p, hsa-miR-34a-5p, hsa-miR-34b-3p, hsa-miR-34b-5p, hsa-miR-34c-5p, hsa-miR-3605-5p, hsa-miR-3606-3p, hsa-miR-3609, hsa-miR-3610, hsa-miR-3613-3p, hsa-miR-3614-5p, hsa-miR-3616-3p, hsa-miR-3617-3p, hsa-miR-3617-5p, hsa-miR-3619-3p, hsa-miR-362-3p, hsa-miR-3621, hsa-miR-3622a-3p, hsa-miR-3622b-3p, hsa-miR-3622b-5p, hsa-miR-363-3p, hsa-miR-3646, hsa-miR-3650,
hsa-miR-3652, hsa-miR-3654, hsa-miR-3658, hsa-miR-3659, hsa-miR-365a-3p, hsa-miR-365a-5p, hsa-miR-365b-5p, hsa-miR-3660, hsa-miR-3662, hsa-miR-3663-5p, hsa-miR-3664-3p, hsa-miR-3665, hsa-miR-3666, hsa-miR-3667-3p, hsa-miR-367-3p, hsa-miR-3671, hsa-miR-3675-3p, hsa-miR-3677-5p, hsa-miR-3680-3p, hsa-miR-3681-3p, hsa-miR-3682-5p, hsa-miR-3685, hsa-miR-3686, hsa-miR-3689a-3p, hsa-miR-3689b-3p,
hsa-miR-3689c, hsa-miR-3689d, hsa-miR-369-3p, hsa-miR-3690, hsa-miR-3691-3p, hsa-miR-3692-3p, hsa-miR-371a-3p, hsa-miR-371b-5p, hsa-miR-372-3p, hsa-miR-373-3p, hsa-miR-374a-5p, hsa-miR-374b-5p, hsa-miR-374c-3p, hsa-miR-374c-5p, hsa-miR-375-3p, hsa-miR-376a-3p, hsa-miR-376a-5p, hsa-miR-376b-3p, hsa-miR-376c-3p, hsa-miR-377-3p, hsa-miR-377-5p, hsa-miR-378a-3p, hsa-miR-378b, hsa-miR-378c, hsa-miR-378d,
hsa-miR-378e, hsa-miR-378f, hsa-miR-378h, hsa-miR-378i, hsa-miR-379-3p, hsa-miR-381-3p, hsa-miR-382-3p, hsa-miR-382-5p, hsa-miR-383-3p, hsa-miR-384, hsa-miR-3909, hsa-miR-3911, hsa-miR-3913-3p, hsa-miR-3913-5p, hsa-miR-3918, hsa-miR-3919, hsa-miR-3922-5p, hsa-miR-3924, hsa-miR-3925-3p, hsa-miR-3925-5p, hsa-miR-3926, hsa-miR-3929, hsa-miR-3934-3p, hsa-miR-3937, hsa-miR-3938,
hsa-miR-3941, hsa-miR-3942-3p, hsa-miR-3943, hsa-miR-3944-5p, hsa-miR-3978, hsa-miR-409-5p, hsa-miR-410-3p, hsa-miR-411-3p, hsa-miR-411-5p, hsa-miR-412-3p, hsa-miR-422a, hsa-miR-423-3p, hsa-miR-423-5p, hsa-miR-424-5p, hsa-miR-425-3p, hsa-miR-4251, hsa-miR-4252, hsa-miR-4253, hsa-miR-4254, hsa-miR-4257, hsa-miR-4260, hsa-miR-4262, hsa-miR-4263, hsa-miR-4265, hsa-miR-4270,
hsa-miR-4271, hsa-miR-4274, hsa-miR-4280, hsa-miR-4282, hsa-miR-4283, hsa-miR-4284, hsa-miR-4286, hsa-miR-4287, hsa-miR-4290, hsa-miR-4295, hsa-miR-4296, hsa-miR-4300, hsa-miR-4301, hsa-miR-4304, hsa-miR-4306, hsa-miR-4310, hsa-miR-4311, hsa-miR-4318, hsa-miR-432-3p, hsa-miR-432-5p, hsa-miR-4322, hsa-miR-4325, hsa-miR-4327, hsa-miR-4328, hsa-miR-433-3p,
hsa-miR-4421, hsa-miR-4423-3p, hsa-miR-4423-5p, hsa-miR-4425, hsa-miR-4428, hsa-miR-4430, hsa-miR-4432, hsa-miR-4433a-3p, hsa-miR-4433a-5p, hsa-miR-4433b-3p, hsa-miR-4433b-5p, hsa-miR-4435, hsa-miR-4436b-3p, hsa-miR-4436b-5p, hsa-miR-4438, hsa-miR-4439, hsa-miR-4441, hsa-miR-4442, hsa-miR-4446-5p, hsa-miR-4447, hsa-miR-4448, hsa-miR-4453, hsa-miR-4455, hsa-miR-4465, hsa-miR-4466,
hsa-miR-4469, hsa-miR-4470, hsa-miR-4472, hsa-miR-4478, hsa-miR-448, hsa-miR-4480, hsa-miR-4486, hsa-miR-4487, hsa-miR-4488, hsa-miR-4489, hsa-miR-4492, hsa-miR-4497, hsa-miR-4498, hsa-miR-449a, hsa-miR-449b-3p, hsa-miR-449c-5p, hsa-miR-4505, hsa-miR-4508, hsa-miR-4509, hsa-miR-450a-1-3p, hsa-miR-450a-2-3p, hsa-miR-450b-5p, hsa-miR-4510, hsa-miR-4511, hsa-miR-4512,
hsa-miR-4514, hsa-miR-4518, hsa-miR-4519, hsa-miR-452-3p, hsa-miR-4524a-3p, hsa-miR-4524b-3p, hsa-miR-4525, hsa-miR-4526, hsa-miR-4530, hsa-miR-4534, hsa-miR-4537, hsa-miR-4538, hsa-miR-4539, hsa-miR-454-3p, hsa-miR-4540, hsa-miR-455-3p, hsa-miR-455-5p, hsa-miR-4632-5p, hsa-miR-4633-3p, hsa-miR-4635, hsa-miR-4638-5p, hsa-miR-4639-3p, hsa-miR-4639-5p, hsa-miR-4642, hsa-miR-4643,
hsa-miR-4644, hsa-miR-4645-5p, hsa-miR-4646-3p, hsa-miR-4648, hsa-miR-4649-3p, hsa-miR-4649-5p, hsa-miR-4650-5p, hsa-miR-4651, hsa-miR-4654, hsa-miR-4656, hsa-miR-4659a-3p, hsa-miR-4659a-5p, hsa-miR-4659b-3p, hsa-miR-4659b-5p, hsa-miR-466, hsa-miR-4660, hsa-miR-4662a-3p, hsa-miR-4664-5p, hsa-miR-4665-5p, hsa-miR-4666a-3p, hsa-miR-4666b, hsa-miR-4668-3p, hsa-miR-4668-5p, hsa-miR-4671-3p, hsa-miR-4672,
hsa-miR-4673, hsa-miR-4678, hsa-miR-4680-5p, hsa-miR-4681, hsa-miR-4683, hsa-miR-4685-3p, hsa-miR-4686, hsa-miR-4688, hsa-miR-4690-3p, hsa-miR-4691-3p, hsa-miR-4691-5p, hsa-miR-4692, hsa-miR-4693-3p, hsa-miR-4695-5p, hsa-miR-4696, hsa-miR-4697-5p, hsa-miR-4699-3p, hsa-miR-4701-3p, hsa-miR-4701-5p, hsa-miR-4704-5p, hsa-miR-4707-3p, hsa-miR-4707-5p, hsa-miR-4708-3p, hsa-miR-4708-5p, hsa-miR-4709-3p,
hsa-miR-4709-5p, hsa-miR-4710, hsa-miR-4711-5p, hsa-miR-4713-5p, hsa-miR-4714-3p, hsa-miR-4714-5p, hsa-miR-4715-3p, hsa-miR-4716-3p, hsa-miR-4716-5p, hsa-miR-4717-5p, hsa-miR-4718, hsa-miR-4721, hsa-miR-4722-3p, hsa-miR-4722-5p, hsa-miR-4723-3p, hsa-miR-4723-5p, hsa-miR-4724-5p, hsa-miR-4725-3p, hsa-miR-4728-5p, hsa-miR-4729, hsa-miR-4731-5p, hsa-miR-4733-3p, hsa-miR-4735-3p, hsa-miR-4735-5p, hsa-miR-4736,
hsa-miR-4742-3p, hsa-miR-4744, hsa-miR-4746-3p, hsa-miR-4746-5p, hsa-miR-4747-3p, hsa-miR-4747-5p, hsa-miR-4753-3p, hsa-miR-4753-5p, hsa-miR-4755-3p, hsa-miR-4755-5p, hsa-miR-4756-3p, hsa-miR-4760-3p, hsa-miR-4760-5p, hsa-miR-4761-5p, hsa-miR-4762-5p, hsa-miR-4763-3p, hsa-miR-4768-3p, hsa-miR-4768-5p, hsa-miR-4769-5p, hsa-miR-4770, hsa-miR-4772-3p, hsa-miR-4773, hsa-miR-4775, hsa-miR-4776-3p, hsa-miR-4777-5p,
hsa-miR-4778-3p, hsa-miR-4778-5p, hsa-miR-4780, hsa-miR-4781-3p, hsa-miR-4782-5p, hsa-miR-4783-5p, hsa-miR-4786-5p, hsa-miR-4789-3p, hsa-miR-4789-5p, hsa-miR-4791, hsa-miR-4793-5p, hsa-miR-4794, hsa-miR-4795-5p, hsa-miR-4796-3p, hsa-miR-4799-5p, hsa-miR-4802-3p, hsa-miR-4803, hsa-miR-483-3p, hsa-miR-484, hsa-miR-485-5p, hsa-miR-486-3p, hsa-miR-487a-5p, hsa-miR-487b-5p, hsa-miR-488-3p, hsa-miR-488-5p,
hsa-miR-490-5p, hsa-miR-492, hsa-miR-493-3p, hsa-miR-493-5p, hsa-miR-494-3p, hsa-miR-495-3p, hsa-miR-495-5p, hsa-miR-498-5p, hsa-miR-4999-5p, hsa-miR-499a-5p, hsa-miR-5001-5p, hsa-miR-5003-5p, hsa-miR-5004-5p, hsa-miR-5006-3p, hsa-miR-500a-5p, hsa-miR-500b-3p, hsa-miR-501-3p, hsa-miR-501-5p, hsa-miR-5010-5p, hsa-miR-5011-3p, hsa-miR-5011-5p, hsa-miR-502-3p, hsa-miR-502-5p, hsa-miR-504-3p, hsa-miR-5047,
hsa-miR-505-3p, hsa-miR-505-5p, hsa-miR-506-5p, hsa-miR-507, hsa-miR-508-5p, hsa-miR-5088-3p, hsa-miR-5089-3p, hsa-miR-5089-5p, hsa-miR-5091, hsa-miR-5094, hsa-miR-510-5p, hsa-miR-511-3p, hsa-miR-512-3p, hsa-miR-512-5p, hsa-miR-513a-3p, hsa-miR-513b-3p, hsa-miR-513c-3p, hsa-miR-515-5p, hsa-miR-516b-5p, hsa-miR-5186, hsa-miR-5187-5p, hsa-miR-518a-5p, hsa-miR-518d-5p, hsa-miR-518e-5p, hsa-miR-518f-5p,
hsa-miR-5192, hsa-miR-5193, hsa-miR-5194, hsa-miR-5195-5p, hsa-miR-5196-3p, hsa-miR-5196-5p, hsa-miR-5197-3p, hsa-miR-5197-5p, hsa-miR-519a-3p, hsa-miR-519a-5p, hsa-miR-519b-3p, hsa-miR-519b-5p, hsa-miR-519c-3p, hsa-miR-519c-5p, hsa-miR-519d-3p, hsa-miR-519d-5p, hsa-miR-519e-5p, hsa-miR-520a-3p, hsa-miR-520a-5p, hsa-miR-520b-3p, hsa-miR-520c-3p, hsa-miR-520c-5p, hsa-miR-520d-3p, hsa-miR-520d-5p, hsa-miR-520e-3p,
hsa-miR-520f-3p, hsa-miR-520f-5p, hsa-miR-520g-3p, hsa-miR-520g-5p, hsa-miR-520h, hsa-miR-522-5p, hsa-miR-523-5p, hsa-miR-524-5p, hsa-miR-525-5p, hsa-miR-526a-5p, hsa-miR-526b-3p, hsa-miR-526b-5p, hsa-miR-527, hsa-miR-532-3p, hsa-miR-539-5p, hsa-miR-541-3p, hsa-miR-541-5p, hsa-miR-542-3p, hsa-miR-548a-3p, hsa-miR-548ac, hsa-miR-548ae-3p, hsa-miR-548ag, hsa-miR-548ah-3p, hsa-miR-548ah-5p, hsa-miR-548ai,
hsa-miR-548aj-3p, hsa-miR-548aj-5p, hsa-miR-548am-3p, hsa-miR-548an, hsa-miR-548aq-3p, hsa-miR-548ar-3p, hsa-miR-548au-3p, hsa-miR-548aw, hsa-miR-548az-3p, hsa-miR-548b-3p, hsa-miR-548ba, hsa-miR-548bb-3p, hsa-miR-548c-3p, hsa-miR-548d-3p, hsa-miR-548e-3p, hsa-miR-548e-5p, hsa-miR-548f-3p, hsa-miR-548f-5p, hsa-miR-548g-5p, hsa-miR-548h-3p, hsa-miR-548j-3p, hsa-miR-548s, hsa-miR-548u, hsa-miR-548x-3p, hsa-miR-548x-5p,
hsa-miR-548z, hsa-miR-550a-3-5p, hsa-miR-550a-5p, hsa-miR-550b-2-5p, hsa-miR-550b-3p, hsa-miR-557, hsa-miR-5571-5p, hsa-miR-5579-3p, hsa-miR-5580-3p, hsa-miR-5582-3p, hsa-miR-5584-5p, hsa-miR-5587-5p, hsa-miR-5589-3p, hsa-miR-5589-5p, hsa-miR-5590-3p, hsa-miR-5590-5p, hsa-miR-5591-5p, hsa-miR-562, hsa-miR-564, hsa-miR-567, hsa-miR-5680, hsa-miR-5682, hsa-miR-5685, hsa-miR-5687, hsa-miR-5688,
hsa-miR-5690, hsa-miR-5692a, hsa-miR-5695, hsa-miR-5696, hsa-miR-5697, hsa-miR-5698, hsa-miR-5699-3p, hsa-miR-570-3p, hsa-miR-570-5p, hsa-miR-5700, hsa-miR-5706, hsa-miR-5739, hsa-miR-574-5p, hsa-miR-576-5p, hsa-miR-578, hsa-miR-5787, hsa-miR-579-3p, hsa-miR-582-5p, hsa-miR-583, hsa-miR-585-3p, hsa-miR-585-5p, hsa-miR-586, hsa-miR-588, hsa-miR-589-3p, hsa-miR-590-3p,
hsa-miR-590-5p, hsa-miR-592, hsa-miR-593-3p, hsa-miR-593-5p, hsa-miR-595, hsa-miR-597-5p, hsa-miR-598-3p, hsa-miR-603, hsa-miR-605-5p, hsa-miR-6069, hsa-miR-607, hsa-miR-6072, hsa-miR-6073, hsa-miR-6074, hsa-miR-6077, hsa-miR-6079, hsa-miR-608, hsa-miR-6083, hsa-miR-6084, hsa-miR-6086, hsa-miR-6088, hsa-miR-6124, hsa-miR-6127, hsa-miR-6128, hsa-miR-6129,
hsa-miR-613, hsa-miR-6130, hsa-miR-6131, hsa-miR-6132, hsa-miR-6133, hsa-miR-6134, hsa-miR-615-3p, hsa-miR-616-3p, hsa-miR-619-3p, hsa-miR-619-5p, hsa-miR-622, hsa-miR-623, hsa-miR-625-5p, hsa-miR-627-3p, hsa-miR-629-3p, hsa-miR-634, hsa-miR-636, hsa-miR-641, hsa-miR-642a-5p, hsa-miR-644a, hsa-miR-647, hsa-miR-648, hsa-miR-6499-3p, hsa-miR-6500-3p, hsa-miR-6500-5p,
hsa-miR-6501-5p, hsa-miR-6504-3p, hsa-miR-6505-3p, hsa-miR-6505-5p, hsa-miR-6506-5p, hsa-miR-6509-3p, hsa-miR-651-3p, hsa-miR-6511a-5p, hsa-miR-6511b-5p, hsa-miR-6513-5p, hsa-miR-6514-3p, hsa-miR-6515-5p, hsa-miR-6516-3p, hsa-miR-6516-5p, hsa-miR-653-5p, hsa-miR-654-5p, hsa-miR-655-3p, hsa-miR-656-3p, hsa-miR-657, hsa-miR-659-3p, hsa-miR-660-3p, hsa-miR-661, hsa-miR-663b, hsa-miR-664a-3p, hsa-miR-664a-5p,
hsa-miR-664b-3p, hsa-miR-665, hsa-miR-670-3p, hsa-miR-671-5p, hsa-miR-6716-5p, hsa-miR-6719-3p, hsa-miR-6721-5p, hsa-miR-6722-3p, hsa-miR-6726-5p, hsa-miR-6727-3p, hsa-miR-6728-5p, hsa-miR-6729-5p, hsa-miR-6731-5p, hsa-miR-6732-3p, hsa-miR-6732-5p, hsa-miR-6734-3p, hsa-miR-6734-5p, hsa-miR-6735-5p, hsa-miR-6736-3p, hsa-miR-6736-5p, hsa-miR-6737-5p, hsa-miR-6738-5p, hsa-miR-6740-3p, hsa-miR-6741-3p, hsa-miR-6741-5p,
hsa-miR-6742-3p, hsa-miR-6743-5p, hsa-miR-6746-5p, hsa-miR-6747-3p, hsa-miR-6747-5p, hsa-miR-6748-5p, hsa-miR-6749-3p, hsa-miR-675-5p, hsa-miR-6752-3p, hsa-miR-6752-5p, hsa-miR-6753-5p, hsa-miR-6754-5p, hsa-miR-6755-5p, hsa-miR-6756-5p, hsa-miR-6757-3p, hsa-miR-6758-3p, hsa-miR-6758-5p, hsa-miR-676-3p, hsa-miR-676-5p, hsa-miR-6760-3p, hsa-miR-6760-5p, hsa-miR-6763-5p, hsa-miR-6765-3p, hsa-miR-6765-5p, hsa-miR-6766-5p,
hsa-miR-6768-5p, hsa-miR-6769a-5p, hsa-miR-6769b-3p, hsa-miR-6769b-5p, hsa-miR-6770-5p, hsa-miR-6771-5p, hsa-miR-6773-3p, hsa-miR-6776-5p, hsa-miR-6778-3p, hsa-miR-6778-5p, hsa-miR-6779-5p, hsa-miR-6780a-3p, hsa-miR-6780a-5p, hsa-miR-6780b-3p, hsa-miR-6780b-5p, hsa-miR-6782-5p, hsa-miR-6783-3p, hsa-miR-6785-5p, hsa-miR-6786-3p, hsa-miR-6788-5p, hsa-miR-6791-3p, hsa-miR-6791-5p, hsa-miR-6792-3p, hsa-miR-6792-5p, hsa-miR-6794-5p,
hsa-miR-6795-3p, hsa-miR-6795-5p, hsa-miR-6797-5p, hsa-miR-6798-5p, hsa-miR-6799-5p, hsa-miR-6804-5p, hsa-miR-6806-5p, hsa-miR-6807-5p, hsa-miR-6808-5p, hsa-miR-6809-3p, hsa-miR-6810-5p, hsa-miR-6811-3p, hsa-miR-6811-5p, hsa-miR-6812-5p, hsa-miR-6814-5p, hsa-miR-6816-5p, hsa-miR-6817-3p, hsa-miR-6818-3p, hsa-miR-6819-5p, hsa-miR-6821-5p, hsa-miR-6823-5p, hsa-miR-6825-5p, hsa-miR-6826-3p, hsa-miR-6826-5p, hsa-miR-6827-5p,
hsa-miR-6828-5p, hsa-miR-6829-3p, hsa-miR-6832-3p, hsa-miR-6832-5p, hsa-miR-6833-3p, hsa-miR-6833-5p, hsa-miR-6834-5p, hsa-miR-6835-3p, hsa-miR-6836-5p, hsa-miR-6837-3p, hsa-miR-6838-3p, hsa-miR-6840-3p, hsa-miR-6841-3p, hsa-miR-6842-3p, hsa-miR-6842-5p, hsa-miR-6843-3p, hsa-miR-6845-3p, hsa-miR-6846-5p, hsa-miR-6847-3p, hsa-miR-6847-5p, hsa-miR-6848-3p, hsa-miR-6848-5p, hsa-miR-6849-3p, hsa-miR-6851-5p, hsa-miR-6852-3p,
hsa-miR-6852-5p, hsa-miR-6854-5p, hsa-miR-6856-5p, hsa-miR-6857-5p, hsa-miR-6861-5p, hsa-miR-6862-5p, hsa-miR-6867-3p, hsa-miR-6867-5p, hsa-miR-6868-3p, hsa-miR-6870-5p, hsa-miR-6871-3p, hsa-miR-6872-3p, hsa-miR-6873-3p, hsa-miR-6873-5p, hsa-miR-6874-5p, hsa-miR-6875-3p, hsa-miR-6878-5p, hsa-miR-6879-3p, hsa-miR-6879-5p, hsa-miR-6880-5p, hsa-miR-6881-3p, hsa-miR-6882-5p, hsa-miR-6883-3p, hsa-miR-6883-5p, hsa-miR-6884-5p,
hsa-miR-6885-3p, hsa-miR-6885-5p, hsa-miR-6886-3p, hsa-miR-6887-5p, hsa-miR-6888-3p, hsa-miR-6890-3p, hsa-miR-6890-5p, hsa-miR-6891-3p, hsa-miR-6892-3p, hsa-miR-6893-5p, hsa-miR-6894-5p, hsa-miR-6895-3p, hsa-miR-7-1-3p, hsa-miR-7-2-3p, hsa-miR-7-5p, hsa-miR-7106-3p, hsa-miR-7106-5p, hsa-miR-7107-5p, hsa-miR-7109-5p, hsa-miR-7110-3p, hsa-miR-7110-5p, hsa-miR-7111-3p, hsa-miR-7111-5p, hsa-miR-7112-3p, hsa-miR-7113-3p,
hsa-miR-7114-5p, hsa-miR-7151-3p, hsa-miR-7154-3p, hsa-miR-7156-3p, hsa-miR-7157-5p, hsa-miR-7158-3p, hsa-miR-7160-5p, hsa-miR-7161-5p, hsa-miR-718, hsa-miR-744-3p, hsa-miR-744-5p, hsa-miR-760, hsa-miR-762, hsa-miR-765, hsa-miR-766-3p, hsa-miR-767-3p, hsa-miR-767-5p, hsa-miR-7704, hsa-miR-7705, hsa-miR-7843-5p, hsa-miR-7844-5p, hsa-miR-7846-3p, hsa-miR-7847-3p, hsa-miR-7851-3p, hsa-miR-7853-5p,
hsa-miR-7856-5p, hsa-miR-7977, hsa-miR-802, hsa-miR-8052, hsa-miR-8053, hsa-miR-8055, hsa-miR-8061, hsa-miR-8070, hsa-miR-8076, hsa-miR-8082, hsa-miR-8085, hsa-miR-8087, hsa-miR-8485, hsa-miR-874-3p, hsa-miR-875-3p, hsa-miR-876-5p, hsa-miR-877-3p, hsa-miR-877-5p, hsa-miR-887-5p, hsa-miR-888-3p, hsa-miR-890, hsa-miR-891b, hsa-miR-9-5p, hsa-miR-920, hsa-miR-922,
hsa-miR-92a-1-5p, hsa-miR-92a-2-5p, hsa-miR-92a-3p, hsa-miR-92b-3p, hsa-miR-93-3p, hsa-miR-93-5p, hsa-miR-935, hsa-miR-938, hsa-miR-939-3p, hsa-miR-939-5p, hsa-miR-940, hsa-miR-941, hsa-miR-942-5p, hsa-miR-943, hsa-miR-944, hsa-miR-9500, hsa-miR-96-5p, hsa-miR-98-3p, hsa-miR-98-5p, hsa-miR-99a-5p
